Organism: Caenorhabditis elegans
Source: WormEnrichr library GO Cellular Component AutoRIF Predicted zscore
Set type: genes predicted for the term from their co-expression with genes already linked to it

Genes (200):
abts-3, acy-1, aex-3, amt-3, arcp-1, atgp-1, B0198.3, bam-2, bug-1, C03H5.6, C26D10.6, C29H12.6, C34F6.10, cab-1, camt-1, ccb-1, cdka-1, cest-19, cfi-1, cha-1, che-12, che-3, ckr-2, cla-1, clh-2,
clip-1, cpna-5, ctbp-1, daf-19, daf-5, dep-1, dgk-1, dgk-3, dgk-5, DH11.5, dip-2, dkf-2, dlk-1, dmsr-8, dop-2, dop-5, dyn-1, egl-10, egl-19, egl-2, egl-8, exc-7, F10E7.9, F21D12.3, F25F8.1,
F26F12.3, F28C1.3, F28E10.1, F32B5.7, F54C8.6, F54E4.3, F54G2.1, fmil-1, frm-3, frm-8, gar-2, gbb-1, gid-2, glb-25, glc-3, gogo-1, gpa-7, gpb-1, gpcp-1, grk-1, grk-2, H10E21.5, hda-4, hif-1, ida-1,
ilcr-1, inx-1, jac-1, jip-1, jnk-1, jph-1, K05F1.6, K09F5.6, klc-2, klp-4, kvs-3, lad-2, lev-10, lfi-1, lgc-39, lgc-56, lin-14, lin-59, M02E1.1, M03C11.1, madd-4, magi-1, mapk-15, marc-5, max-1,
mfsd-6, mgl-2, mgl-3, mig-38, mig-39, miz-1, mpz-1, nca-2, ncx-4, nep-11, nep-21, nhr-1, nlr-1, nrsn-1, nrx-1, olrn-1, pac-1, pde-1, pde-3, pdfr-1, pef-1, pitp-1, pkc-1, plc-1, pll-1,
plx-2, prhg-1, ptl-1, ptp-1, ptp-3, qui-1, R04E5.8, rbc-1, rbf-1, rgs-6, rhgf-1, rig-1, rig-3, rimb-1, rpm-1, rpy-1, sad-1, seb-3, sipa-1, slo-1, sma-9, spc-1, sul-2, syd-1, syg-1,
T04C9.1, T12A7.2, T28D6.4, T28D6.5, tax-6, tbc-8, tom-1, tpa-1, trk-1, trp-2, twk-2, tyra-3, ubc-17, unc-1, unc-10, unc-103, unc-104, unc-13, unc-14, unc-16, unc-18, unc-2, unc-26, unc-33, unc-36,
unc-41, unc-44, unc-53, unc-64, unc-7, unc-70, unc-73, unc-77, unc-79, unc-80, unc-9, W03G11.4, W05H12.1, wdfy-3, Y39G10AR.11, Y43F8C.3, Y54G2A.26, Y64G10A.7, Y73F8A.5, zag-1, zfh-2, zfp-1, ZK265.7, ZK287.1, zoo-1

Set: cytoplasmic vesicle membrane (GO:0030659)
